PD228471
Homo sapiens, Probes & Drugs

Targets (4):
- ALDH1A1 (aldehyde dehydrogenase 1 family member A1): biochemical pActivity 4.5
- HSD17B10 (hydroxysteroid 17-beta dehydrogenase 10): biochemical pActivity 5.0
- PTPN11 (protein tyrosine phosphatase non-receptor type 11): biochemical pActivity 4.95
- TGR: biochemical pActivity 4.35
